Disease: arteriosclerosis
Species: Homo sapiens
Database: Alliance of Genome Resources disease annotations
Description: An artery disease that is characterized by a thickening and hardening of arterial walls in the arteries.
Identifier: DOID:2349
Synonyms: arterioscleroses; ARTERIOSCLEROSIS DISORDER; arteriosclerotic vascular disease
Parent terms: is a artery disease; is a Arterial Occlusive Diseases
Child terms with annotated genes: Schimke immuno-osseous dysplasia (1); intracranial arteriosclerosis (39); arteriosclerotic cardiovascular disease (105); coronary artery disease (477); intermittent claudication (10); arteriosclerosis obliterans (2); arteriolosclerosis (1)
Further genes annotated only to more specific terms: 506
Evidence codes: IAGP association of genotype and phenotype; IDA direct assay; IEA electronic annotation; IEP expression pattern; IMP mutant phenotype

Associated genes (69):
- NPY (neuropeptide Y): implicated, IAGP PMID:11689216
- EGR1 (early growth response 1): marker, IEP PMID:10712437
- APOH (apolipoprotein H): marker, IEP PMID:6613192
- MGP (matrix Gla protein): implicated, IDA PMID:8200973
- PPARG (peroxisome proliferator activated receptor gamma): implicated via orthology, IEA based on Pparg (Rno)
- ESR1 (estrogen receptor 1): implicated, IAGP PMID:17903303
- HSPD1 (heat shock protein family D (Hsp60) member 1): implicated, IDA PMID:17070529
- MMP14 (matrix metallopeptidase 14): marker via orthology, IEA based on Mmp14 (Rno) | marker, IEP PMID:12526080; IEP PMID:10731924
- PTGER4 (prostaglandin E receptor 4): implicated, IAGP PMID:16020747
- TLR4 (toll like receptor 4): implicated, IAGP PMID:16890863
- LIPE (lipase E, hormone sensitive type): implicated via orthology, IEA based on Lipe (Rno) | marker, IEP PMID:10729384
- NOTCH4 (notch receptor 4): marker, IEP PMID:18802018
- ALOX5 (arachidonate 5-lipoxygenase): implicated, IAGP PMID:14702425
- IGF1 (insulin like growth factor 1): marker, IEP PMID:15625284
- MMP3 (matrix metallopeptidase 3): implicated, IAGP PMID:15823277
- MET (MET proto-oncogene, receptor tyrosine kinase): marker, IEP PMID:17405187
- B2M (beta-2-microglobulin): marker, IEP PMID:16221094
- LOX (lysyl oxidase): implicated via orthology, IEA based on Lox (Rno)
- IL1B (interleukin 1 beta): implicated, IAGP PMID:17213232 | marker via orthology, IEA based on Il1b (Rno) | marker, IEP PMID:17189873
- RELA (RELA proto-oncogene, NF-kB subunit): marker via orthology, IEA based on Rela (Rno)
- NME2 (NME/NM23 nucleoside diphosphate kinase 2): marker, IEP PMID:17272673
- LDLR (low density lipoprotein receptor): implicated, IDA PMID:12969990
- APOA1 (apolipoprotein A1): implicated via orthology, IEA based on Apoa1 (Rno)
- LMNA (lamin A/C): marker via orthology, IEA based on Lmna (Rno)
- ITGA2 (integrin subunit alpha 2): implicated, IAGP PMID:11978651
- CD36 (CD36 molecule (CD36 blood group)): marker, IEP PMID:18723424
- MMP1 (matrix metallopeptidase 1): implicated, IDA PMID:15621056
- MMP13 (matrix metallopeptidase 13): implicated, IAGP PMID:12392760
- F13A1 (coagulation factor XIII A chain): implicated, IAGP PMID:11941274
- ALDH3A1 (aldehyde dehydrogenase 3 family member A1): implicated, IDA PMID:3949078
- ALPL (alkaline phosphatase, biomineralization associated): marker, IEP PMID:17010978
- MMP12 (matrix metallopeptidase 12): implicated, IDA PMID:15073384
- LEPR (leptin receptor): marker, IEP PMID:11460888
- HGF (hepatocyte growth factor): marker, IEP PMID:9350587
- ABCG8 (ATP binding cassette subfamily G member 8): implicated, IAGP PMID:11099417
- NDUFS6 (NADH:ubiquinone oxidoreductase subunit S6): marker via orthology, IEA based on Ndufs6-ps1 (Rno)
- IGFBP3 (insulin like growth factor binding protein 3): marker, IEP PMID:15625284
- IL10 (interleukin 10): implicated, IAGP PMID:16523426
- PTGS2 (prostaglandin-endoperoxide synthase 2): implicated, IAGP PMID:16458279
- IL15 (interleukin 15): marker, IEP PMID:11485899
- MSR1 (macrophage scavenger receptor 1): implicated, IMP PMID:14664792
- NPPC (natriuretic peptide C): marker, IEP PMID:8989116
- F7 (coagulation factor VII): marker, IEP PMID:9569183
- IFNGR1 (interferon gamma receptor 1): marker, IEP PMID:20655098
- ABCG5 (ATP binding cassette subfamily G member 5): implicated, IAGP PMID:11099417
- MMP9 (matrix metallopeptidase 9): implicated, IAGP PMID:15823277 | implicated via orthology, IEA based on Mmp9 (Rno)
- PAPPA (pappalysin 1): marker, IEP PMID:16614002
- MAP3K7 (mitogen-activated protein kinase kinase kinase 7): implicated via orthology, IEA based on Map3k7 (Rno)
- PON1 (paraoxonase 1): implicated, IMP PMID:16627808
- IL6ST (interleukin 6 cytokine family signal transducer): implicated, IAGP PMID:17664290
- ITGA7 (integrin subunit alpha 7): marker via orthology, IEA based on Itga7 (Rno)
- AKR1B1 (aldo-keto reductase family 1 member B): implicated, IDA PMID:16127462
- LCAT (lecithin-cholesterol acyltransferase): implicated, IAGP PMID:12673583
- SERPINA1 (serpin family A member 1): implicated, IAGP PMID:12692006
- ACAT1 (acetyl-CoA acetyltransferase 1): marker, IEP PMID:15961705
- CHI3L1 (chitinase 3 like 1): marker, IEP PMID:10073974
- APOB (apolipoprotein B): implicated, IMP PMID:19260948
- TNFSF10 (TNF superfamily member 10): implicated, IMP PMID:17000905
- TGFB1 (transforming growth factor beta 1): marker, IEP PMID:16733295
- FURIN (furin, paired basic amino acid cleaving enzyme): marker, IEP PMID:15756593
- CDH13 (cadherin 13): marker, IEP PMID:11326751
- MMP2 (matrix metallopeptidase 2): implicated, IDA PMID:12526080
- TGFBR2 (transforming growth factor beta receptor 2): marker, IEP PMID:16733295
- TBXAS1 (thromboxane A synthase 1): implicated via orthology, IEA based on Tbxas1 (Rno)
- ALOX5AP (arachidonate 5-lipoxygenase activating protein): marker, IEP PMID:18258817
- TNFRSF14 (TNF receptor superfamily member 14): marker, IEP PMID:11742877
- KDR (kinase insert domain receptor): marker, IEP PMID:16873710 | marker via orthology, IEA based on Kdr (Rno)
- HP (haptoglobin): implicated, IAGP PMID:8228210
- CCL5 (C-C motif chemokine ligand 5): marker via orthology, IEA based on Ccl5 (Rno)
